Niemann-Pick disease type C2
Saccharomyces cerevisiae S288C, Alliance of Genome Resources disease annotations

A Niemann-Pick disease that has material basis in an autosomal recessive mutation of the NPC2 gene on chromosome 14q24.3.

Identifier: DOID:0070114
Synonyms: Niemann-Pick disease C2; NPC2; NPC2-RELATED CONDITION
Parent terms: is a Niemann-Pick disease
Evidence codes: IDA direct assay; ISS sequence or structural similarity

Associated genes (1):
- NPC2 (sterol transporter): implicated, IDA PMID:33141558; ISS based on NPC2 (Hsa) PMID:33141558
